Relations of Homo sapiens SOHLH1 in curated interaction databases, through Pathway Commons

SOHLH1 interacts with ACTN3 (IntAct/BioGRID) [PMID 32296183]; ANAPC7 (BioGRID) [PMID 33961781]; ARHGEF5 (BioGRID) [PMID 33961781]; ARID5A (IntAct/BioGRID) [PMID 32296183]; BAG3 (BioGRID) [PMID 33961781]; BAG5 (BioGRID) [PMID 33961781]; BBS1 (BioGRID) [PMID 33961781]; BBS2 (BioGRID) [PMID 33961781]; BLTP2 (BioGRID) [PMID 33961781]; C10orf55 (IntAct/BioGRID) [PMID 32296183]; CASP3 (IntAct/BioGRID) [PMID 32296183]; CDC45 (BioGRID) [PMID 33961781]; CEP97 (BioGRID) [PMID 33961781]; CERCAM (IntAct/BioGRID) [PMID 32296183]; CPNE9 (BioGRID) [PMID 33961781]; CTAG1A (IntAct/BioGRID) [PMID 32296183]; CTAG1B (IntAct/BioGRID) [PMID 32296183]; CTC1 (BioGRID) [PMID 33961781]; CUL7 (BioGRID) [PMID 33961781]; DOCK7 (BioGRID) [PMID 33961781]; DTX2 (IntAct/BioGRID) [PMID 32296183]; ETV3 (BioGRID) [PMID 33961781]; EXPH5 (BioGRID) [PMID 33961781]; FAM222B (IntAct/BioGRID) [PMID 32296183]; FAM83D (BioGRID) [PMID 33961781].
SOHLH1 interacts with FAM83H (BioGRID) [PMID 33961781]; FANCA (BioGRID) [PMID 33961781]; GTF3C3 (BioGRID) [PMID 33961781]; HAUS4 (BioGRID) [PMID 33961781]; HAUS5 (BioGRID) [PMID 33961781]; HAUS6 (BioGRID) [PMID 33961781]; HAUS8 (BioGRID) [PMID 33961781]; HDAC3 (BioGRID) [PMID 33961781]; HELZ (BioGRID) [PMID 33961781]; HEMK1 (IntAct/BioGRID) [PMID 32296183]; HOOK1 (BioGRID) [PMID 33961781]; HPS3 (BioGRID) [PMID 33961781]; HSPA1L (BioGRID) [PMID 33961781]; HSPA2 (BioGRID) [PMID 33961781]; HSPA8 (BioGRID) [PMID 33961781]; HSPA9 (BioGRID) [PMID 33961781]; IFT122 (BioGRID) [PMID 33961781]; IFT140 (BioGRID) [PMID 33961781]; IL16 (IntAct/BioGRID) [PMID 32296183]; IQGAP3 (BioGRID) [PMID 33961781]; KNL1 (BioGRID) [PMID 33961781]; KRTAP19-5 (IntAct/BioGRID) [PMID 32296183]; MAGED2 (BioGRID) [PMID 33961781]; MAP7 (BioGRID) [PMID 33961781]; MAP7D1 (BioGRID) [PMID 33961781].
SOHLH1 interacts with MARCHF7 (BioGRID) [PMID 33961781]; MLF1 (BioGRID) [PMID 33961781]; MLYCD (BioGRID) [PMID 33961781]; MTR (BioGRID) [PMID 33961781]; MTUS1 (BioGRID) [PMID 33961781]; NACC2 (BioGRID) [PMID 33961781]; NCAPG2 (BioGRID) [PMID 33961781]; NCDN (BioGRID) [PMID 33961781]; NEDD1 (BioGRID) [PMID 33961781]; NEK9 (BioGRID) [PMID 33961781]; NME7 (BioGRID) [PMID 33961781]; NUP54 (IntAct/BioGRID) [PMID 32296183]; OBI1 (BioGRID) [PMID 33961781]; OIP5 (IntAct/BioGRID) [PMID 32296183]; PEF1 (IntAct/BioGRID) [PMID 32296183]; PFDN5 (IntAct/BioGRID) [PMID 32296183]; PI4KA (BioGRID) [PMID 33961781]; POLR1B (BioGRID) [PMID 33961781]; PPP1R13L (BioGRID) [PMID 33961781]; PRKAA2 (IntAct/BioGRID) [PMID 32296183]; PSMB4 (IntAct/BioGRID) [PMID 32296183]; RECQL4 (BioGRID) [PMID 33961781]; RICTOR (BioGRID) [PMID 33961781]; RIN1 (BioGRID) [PMID 33961781]; RPAP1 (BioGRID) [PMID 33961781].
SOHLH1 interacts with RUSC1 (IntAct/BioGRID) [PMID 32296183]; SHKBP1 (BioGRID) [PMID 33961781]; STH (IntAct/BioGRID) [PMID 32296183]; STIL (BioGRID) [PMID 33961781]; STUB1 (BioGRID) [PMID 33961781]; SUOX (IntAct/BioGRID) [PMID 32296183]; TANGO6 (BioGRID) [PMID 33961781]; TBC1D15 (BioGRID) [PMID 33961781]; TBC1D2B (BioGRID) [PMID 33961781]; TCF7L2 (BioGRID) [PMID 33961781]; TENT5B (IntAct/BioGRID) [PMID 32296183]; TLE5 (IntAct/BioGRID) [PMID 32296183]; TRAF1 (IntAct/BioGRID) [PMID 32296183]; TRIM32 (BioGRID) [PMID 33961781]; TRIM33 (BioGRID) [PMID 33961781]; TRIM37 (BioGRID) [PMID 33961781]; TRRAP (BioGRID) [PMID 33961781]; TTC8 (BioGRID) [PMID 33961781]; TTF2 (BioGRID) [PMID 33961781]; TUBA1A (BioGRID) [PMID 33961781]; TUBA1C (BioGRID) [PMID 33961781]; TUBB8 (BioGRID) [PMID 33961781]; TUBGCP3 (BioGRID) [PMID 33961781]; TUSC2 (BioGRID) [PMID 33961781]; UBR4 (BioGRID) [PMID 33961781].
SOHLH1 interacts with USHBP1 (IntAct/BioGRID) [PMID 32296183]; USP19 (BioGRID) [PMID 33961781]; USP34 (BioGRID) [PMID 33961781]; VPS13B (BioGRID) [PMID 33961781]; VPS13C (BioGRID) [PMID 33961781]; VPS16 (BioGRID) [PMID 33961781]; WASHC4 (BioGRID) [PMID 33961781]; WASHC5 (BioGRID) [PMID 33961781]; WDR59 (BioGRID) [PMID 33961781]; WDR6 (BioGRID) [PMID 33961781]; WRAP53 (BioGRID) [PMID 33961781]; YTHDF1 (BioGRID) [PMID 33961781]; ZMYND12 (IntAct/BioGRID) [PMID 32296183].